Transcription factor: HOXA10 (homeobox A10)
Species: Homo sapiens
Database: DoRothEA, low-confidence levels D and E
Confidence scale: A (highest, curated) to E (lowest, predicted from motifs or co-expression)

Confidence D, negative mode of regulation (7):
CDKN1C, PHGDH, IL11, KLF9, EMX2, SNAI1, MYCN

Confidence D, positive mode of regulation (8):
- BHLHE22 (basic helix-loop-helix family member e22)
- ID2 (inhibitor of DNA binding 2)
- IGFBP1 (insulin like growth factor binding protein 1)
- IL15 (interleukin 15)
- ITGB3 (integrin subunit beta 3)
- LYL1 (LYL1 basic helix-loop-helix family member)
- TP53 (tumor protein p53)
- WT1 (WT1 transcription factor)
